Gene set: ATF7
Species: Homo sapiens
Database: Harmonizome dataset JASPAR Predicted Human Transcription Factor Targets 2025
Description: activating transcription factor 7.  (NCBI Entrez Gene Database, 11016)
Link: https://ncbi.nlm.nih.gov/gene/11016
Set type: transcription factor
Association: target gene-transcription factor associations predicted using known transcription factor binding site motifs
Measurement: association by computational motif search

Genes (1257):
H4C15, GYG2, H2AC11, H3C7, PPP2R3B, SLC22A7, CABP5, ZC2HC1B, RGPD1, TMEM247, NLRP8, KLC3, OPN1MW3, SUPV3L1, IL3RA, EMC10, HECA, RFX1, GAPDHS, RBM3, WSB1, COLGALT1, PRR20E, RNF7, OR14A2,
TCEAL7, ZNF713, PORCN, KLF18, CEP95, RAD17, TRMT10A, PPP1R15A, DPEP1, ZNF24, MYH15, OSGEP, MAGEA3, ISCA1, APEX1, GIPC3, TMSB15C, FOXK2, SPATA31D4, SPATA31D3, OR9Q1, SULT4A1, TPSB2, RPL3L, GARIN5A,
ZNF547, ASB15, GPR3, ZNF367, SPAG4, H3C13, ARL17B, WFDC3, DNTTIP1, RBM14-RBM4, COX7B2, SIRT4, GREM2, GLT6D1, PFKFB2, POT1, PINX1, AHCYL1, SSU72, MCM10, PCNX4, ZBED1, DHRSX, GIMAP1, GIMAP1-GIMAP5,
MRPL55, PEF1, AVEN, PCNP, SEPTIN7, STMN4, JOSD1, SLC25A37, ADGRG3, AMOTL1, RBM23, NMBR, VTA1, LELP1, SMCO2, RBPJ, CSNK1G2, MIURF, OR10H3, IL17F, MMAB, FAM76B, ROPN1B, SLC25A36, LRRC8C-DT,
SIDT1, WASF2, SPATA2, UGT2B28, DDX18, REG1A, RNF138, PTRH2, KIAA0319L, IPO5, TMPRSS4, PGAP1, CCN4, PGBD4, SCIMP, TRMT9B, MTTP, OR56A5, SPACA4, TSSK1B, USP8, WBP2NL, CYLC2, MYZAP, SPTBN5,
PLIN2, PRSS23, FANCD2, GABARAPL1, PIGA, MED30, NDRG4, POLR2M, SLC61A1, AKAP12, FAM170A, ZNF22, WDR70, FSTL5, TSLP, MKRN2OS, SPDYE8, SLC35B3, DHDDS, ZNF146, UQCC2, OR10K1, PSKH1, KRT31, SLC35B4,
ACTL7B, COPS3, ITIH2, CSP2, KRTAP4-5, SELENOP, C3AR1, MAGEA12, CSAG1, SNAP47, WDR37, ATN1, HLA-DQB2, BCS1L, IFIT1B, CHMP5, FKBP2, NLRP4, IL9R, FAM209B, SMR3B, MRPL13, KRR1, WASHC2A, WASHC2C,
MUC3B, PPIAP39, CRK, EID2B, CHEK1, ZNF506, CADPS, H3-5, MAGEA1, PLPP6, ADRA1B, FCMR, HJV, ACVRL1, ANK2, SPACA7, SEPHS2, CDK2AP2, DISP1, XPOT, DCDC2B, TEX13D, SDHAF4, ADCK5, ATAD1,
RBSN, USP6, FMC1-LUC7L2, TLK1, ATXN1L, RPS13, FZR1, GPR85, RPL10L, SLFN14, DMTF1, ETNK1, RAMP2, PSME3, CSF2RA, TDG, UQCC6, H2AC25, OTUD6B, NMRK2, MCCC1, AGAP6, PP2D1, UFC1, PDE4C,
LHFPL2, ASMT, P2RY8, ATP9B, CHGA, ESYT2, RNF44, ISG15, DUSP8, DDX10, PKN1, ZBTB21, SPATA24, ADNP2, ZC3H4, CCM2, OR7D2, ARG2, TBC1D25, CCL4, CCL8, DDX51, NOC4L, CHCHD2, PDCD1LG2,
RRP1B, ELOVL5, OTUD7A, SSU72L2, SSU72L1, SSU72L4, SARAF, PDE7A, TIPRL, ACTBL2, AASDH, RALGAPA1, VASP, TGIF2LY, TGIF2LX, UGGT2, CENPW, TFCP2, FAM187B, STK38L, SPATA31H1, BRAF, ACTR1B, DUSP12, SNAPC5,
ATP6V0A1, RAD23A, IRF2-DT, MTHFSD, SERPINA2, NSMF, TTYH1, SLC9A7, STEAP1B, VPS37B, CMIP, KRT17, FOSB, SLC19A1, TMEM128, PABPC1L2A, UGT2B15, NEDD1, EGLN2, CDC5L, SYNGAP1, SLC38A1, YTHDC2, PIDD1, PRRG4,
GTF3C1, SLC41A3, ZNF630, BIRC2, GPR42, ATF7IP2, DCUN1D1, ISX, CLEC2D, SND1, AGR3, PCSK6, PARP2, CST9L, ABI2, SMIM29, CCL4L2, SDC2, PPM1B, SFTPA2, PLG, OGDH, INTS7, DTL, ADAM30,
MAGEA9, ZC3H3, EBF4, OR5AN1, ITFG2, NRBF2, MAGEB5, MVK, CIC, RPP14, HTD2, BPIFA3, SKOR2, HFE, SLC12A5, PRPF38B, C4BPA, NLRP1, RAB11FIP3, IZUMO2, ZC3HAV1, SEC24C, GPBP1, TAS2R38, ABCC2,
LRRC74A, ANGEL1, OR10H4, GPCPD1, CHEK2, CPNE6, ZNF543, SOAT2, MPZL3, IFNA6, IP6K3, CDRT4, NCOR1, ZNF138, RAB3A, RGL4, TIMM10B, ARFIP2, SNRPE, ZAR1L, SLAMF9, CLEC1B, TLR4, OR6K3, RIPK1,
AIG1, PI16, DESI2, ENDOG, RCHY1, TMEM39A, OR13C5, OR13C2, PIWIL3, GLOD4, MRM3, KRTAP6-3, OR2I1, POLG2, OR1L4, PURB, GALR3, METTL13, SYS1, MAGEB6B, EMC4, MS4A4E, SERPINC1, GPATCH2L, ADCYAP1,
HNRNPCL4, PCSK9, ENTHD1, TXN2, IL15, TAF11L7, IL24, LBP, CXXC5, SLC35C1, ALKBH7, SIDT2, NR4A3, DMXL1, UTS2, SPATA7, SCPEP1, CTC1, WDR12, NBEAL1, TM2D1, LIAS, RPL9, GALP, ZNF830,
OCEL1, NDUFA10, FGB, OTUB2, COA6, FMO4, ZFHX3, CCDC200, OR4E1, COPS5, NUP35, ZNF501, CDK15, CIBAR1, OXSR1, SNX5, PRPF4, CDC26, RPLP0, MAP3K20, VPS33A, ZPR1, PYDC5, ZNRD2, PSMA8,
KLF9, NEO1, OR1J4, RCN3, CHLSN, SCYGR2, CSNK1G3, EFCAB3, GLIPR1, ZNF510, FAM161B, TRIM22, KRTAP4-8, ZNF234, LTN1, ICA1, ITPRIPL1, FILIP1, LENG8, FBF1, TRIM23, ZNF175, PCDHGB4, PSMA7, UXT,
EREG, SLC45A1, STK25, TSPAN6, DZIP1L, ICE2, PNPLA2, UBE2E3, CX3CR1, NDUFA6, PICALM, PLK4, MPP7, ILRUN, ZNF268, COLEC10, BDNF, CCDC174, VAPB, ZXDB, PMPCB, VSIG2, DYNC2I1, SCFD2, PDIA3,
TBCCD1, ZNF154, ARMCX5-GPRASP2, SPAG5, PCDHB15, ACTL7A, IL10RA, CAPNS2, OR51A2, IBSP, SLC23A1, UHRF1, ARRDC5, PPIAL4G, PPIAL4H, HAT1, MOCS2, ETV2, ASCL4, CCL3, PA2G4, NPEPPS, IL20, UTY, FSBP,
TLCD3A, LRRN4CL, NLRP11, UBE2V1, NPRL2, EYA1, MICAL3, NANOS2, APBB3, SLC35A4, PMS1, ORMDL1, LRRC2, CDK5RAP3, SLC38A3, RIPK2, OR2S2, MOSPD3, CHRNB3, OR2B3, KRTAP19-3, FAXC, ACR, SLC9B1, LETM2,
VPS45, LGI1, RHOJ, BIN3, TBC1D14, PPT1, TFF3, ADAMTS13, OR5T2, MARVELD1, PSMA6, CCRL2, TMPRSS2, IGFBP2, SNX15, CDC42EP1, ZNF334, CEP295NL, ARPC1B, SIGLEC7, XAGE5, GFM1, CDH15, INO80, SORCS2,
HNRNPA3, COG8, SIAH1, DRC11L, NSUN7, JDP2, TNFAIP6, UBA5, PFAS, DLL1, ZNF84, NHERF2, LGALS12, MEX3C, MRPL45, KIRREL2, KRTAP12-4, MAGEB2, PTCD1, ATP5MF, ATP5MF-PTCD1, LRRC31, GIMAP5, DCAF15, ZNF581,
ZNF580, DYM, DENND1C, RLF, HBS1L, LGALS14, CST8, SLC29A4, DCTN4, TSPYL5, RPL6, LGMN, AKR1C1, RBMS2, IKZF4, PCDHGA11, RBM25, OR5AK2, TAS2R41, MRPL37, PNLIPRP2, SARM1, SEBOX, CEACAM1, UBB,
IL3, BSND, NPPC, NPRL3, TCIM, TEX29, TMPRSS11F, EPS8L3, TMEM92, OR10A4, SLF2, RIOK2, CAV2, CEP164, LCE7A, MRPL33, PINK1, CST9, MARCHF2, EXOSC3, OR2D2, PPIP5K2, GIN1, CHMP2A, FAM110B,
DCAF11, LOC102724652, ROS1, CLTC, TEX44, SULT1A1, SULT1A2, TEX35, FAM81B, BPY2B, BPY2, TINAG, GNRH1, DNALI1, VPS11, PRKCSH, CCAR1, SPANXN1, REG4, FETUB, OSBP2, COQ4, TRUB2, POLR1A, HTR3D,
OR2AE1, PDZD7, MROH5, PLAC8L1, OR2A14, OR4D2, SPATA31D1, GPR160, CSPP1, ITGA6, IL36B, SLC52A1, RNASE12, UNC45B, UNC45A, PDHX, LMOD2, SLC71A2, DEPDC1, SERPINA7, TDRD5, ZNF623, OR4D11, CEP57, SLC30A9,
IDI1, RAB2B, ZNF764, TMPRSS11E, CROCC, MAP4K2, SYNE2, LMBR1L, DEFB103A, TECPR2, CINP, BRIX1, ZNF771, LY6G6F, PRAMEF20, COQ6, GIMAP8, ZNF716, PNN, SIRT1, BPY2C, OSGIN2, MTPN, PCDHA7, NOL6,
SYDE1, WDR91, TOX4, TAS2R5, MRPS35, MTM1, PPAN-P2RY11, LRIG3, KLKB1, CLEC3A, OR2J2, TSPYL4, WDR73, PFKM, AGAP4, ZNF721, OR56B1, SEC24D, UQCRC2, DUSP3, ISG20L2, KDM6A, ATP2B1, TMC1, FUT2,
VKORC1L1, DIDO1, TMEM217, TMEM217B, DNAH14, MOGAT3, THAP5, PNPLA8, PLVAP, HERC6, PRELP, ARGFX, IPCEF1, TEP1, SPNS1, TGM3, DMRTC1B, ZBTB4, SOFU1, CD274, NSMCE2, WASHC5, PLA2G4C, SMIM20, ASS1,
SUPT3H, THUMPD3, SRGAP2, ARMC12, UBE2B, CFH, IMPG1, ARB2A, CCPG1, PIERCE2, F12, SGSM1, RPS27, NOM1, GCDH, VWA3A, BCO1, MAGEA2B, GABARAP, CWF19L1, NXF1, DNAJC10, BRK1, ACSM2B, ELP4,
IMMP1L, TTBK1, OR2A4, ATP2A2, MPZ, SYNGR2, YTHDF3, NDUFB7, PKNOX2, BMP15, SPX, SOCS4, NLRP13, THUMPD1, CCDC182, ARHGAP9, ABHD6, KRTAP5-11, KNL1, ZNF257, FICD, DDX60, DIO2, H2BC4, CASR,
PVALB, GFRA1, ATP6V1B2, TMEM263, NAPEPLD, ELANE, FAM90A17, FAM90A16, FAM90A9, FAM90A8, FAM90A18, TXNRD3, POC1B-GALNT4, IRGC, KRTAP13-2, WDR4, IREB2, LOX, ASB18, TIMM44, TRMT1L, GOLGB1, AZIN2, EHF, PVRIG,
SLC35G1, FUT5, MLLT11, PRPF18, SMN2, SMN1, DENND2C, ITCH, MXRA8, VIL1, CFAP73, CEP152, GREB1, CTSL, ZFAND2A, FAM186A, CCR3, FOLR2, CUL2, MLST8, ZNF197, TEX36, FAM184B, PTBP1, CFHR2,
CFHR1, SGSM3, CYP2D7, GARIN1A, OXCT2, TBX10, ARHGAP33, TSPAN5, ING3, PLCG2, VKORC1, BMPR1A, ARSD, DEFB4A, FAM90A15, FAM90A20, FAM90A5, FAM90A13, FAM90A14, FAM90A3, OSBPL6, TMC7, ACSM1, PTDSS2, SMOX,
ITIH6, DNAJC5, CABS1, GBP5, ZFYVE16, SLC25A15, EIF3D, H2BN1, LY6E, KCNJ6, NSUN6, TTC24, FFAR2, GID8, PQBP1, CD22, AMPD2, SEC14L2, UBIAD1, GTF2IRD1, PSMC2, SLC35B1, OR7C2, RHOD, UBE2Z,
NEDD9, GNA15, PGPEP1L, GPX4, COX8A, SLC22A2, LTBP4, PMEL, SYNDIG1L, MCTS1, TEAD1, NRXN1, NCBP1, TSTD2, MTURN, AKAP17A, PPP1R2C, UBE2H, FAHD2B, HAUS5, CLSTN2, ABCE1, RBM42, NT5C1B-RDH14, DXO,
MAGOHB, CTDNEP1, CKB, RCVRN, KYAT1, ACAD9, MED29, PAF1, ZNG1B, IGFL1, SOAT1, DUSP16, CFAP44, SYNGR1, CDADC1, ALS2, ZFYVE27, STX12, RAB43, FAAP20, SRRM5, TM9SF4, AREG, RNF166, CTU2,
ZGRF1, CMTR1, TUBB2A, CAPN11, P2RX7, CAVIN2, SLC35F5, GZMB, DNPEP, MMGT1, NOLC1, CAPZA3, PLCZ1, STAM, MAP3K13, OR6A2, MOV10L1, YME1L1, STEEP1, ZNF184, CDIP1, CHD1L, LAMA4, CDC25C, RPSA,
IZUMO1, NF1, CCIN, GGPS1, CENPS-CORT, RHOQ, CCT8L2, ACTL9, ZNF317, KATNIP, KIFAP3, PRC1, LMTK2, KLK8, ADAT1, ISL2, NEUROD6, CMSS1, ZBTB37, ZZEF1, NOL4, THOC1, NUP133, RNPS1, CLTB,
DNAI1, ZNF511-PRAP1, TMEM209, TNFRSF19, ARSI, SLC9A1, MTRF1L, SLC25A45, RDM1, KRTAP8-1, CBR3, MRGPRX2, ARID4B, ACP2, MOGAT1, ZNF25, INPP5A, PLCD3, GTPBP6, GTF2H1, HPS5, BBS7, DIAPH3, MORN3, SELENOK,
BBOX1, SEC61A1, FHL5, DDX28, HSFX2, DUS3L, H2AB2, USP9X, ENKUR, FFAR3, PRKCB, INSL6, SLITRK6, ZNF735, DNAJC27, ZNF593, JUN, RHAG, ZBED3, SPINT2, ACOX3, MYCBPAP, GOLGA2, SULT1C4, ATP5MC1,
SREBF2, MED18, UBAP2, TEDDM1, FKBP3, CGB2, PTPRU, FAM174A, H2AC14, H2BC14, ZNG1A, OR2M5, DPP6, MCM7, TPRA1, OGT, VPREB1, XKR6, YY2, ZDBF2, VPS4B, IRGQ, SETD7, DHRS12, HPCAL1,
ECM2, ZNF513, PCOLCE, OR11H1, OR11H12, MAEA, NAT8, HNRNPH2, RAB5IF, POGLUT1, YTHDC1, RELB, ZNF451, CYTH4, NRG1, DEFB119, CD2BP2, BRCA2, CSNK2B, CASP1, PARP11, WARS2, SCOC, CELF6, TSC1,
SPINK7, CLCN3, NEK1, PVALEF, SLMAP, THAP3, FBXO34, ARCN1, DHX40, PDE4A, PLPPR4, ADCY1, PCED1B, PDHA1, LGR5, BAZ2B, FGFR4, FRMD4A, LPAR6, VAMP7, ISY1-RAB43, CMTR2, SSBP1, ERLIN2, ZCCHC8,
IGF1, OR10X1, CYLC1, MT1A, MGLL, MARCHF1, OR2T6, GSTA1, CLEC2A, NUP107, BDKRB1, CBLL1, EFHD2, EMC7, ST6GALNAC3, RPL3, GINS4, SLC35H1, FMO5, RNF139, ACHE, XAGE1A, THBS2, SLC46A1, CDK19,
WBP11, BUD13, TOMT, RNF148, FMR1NB, RETREG3, CCNB1IP1, SLC35D4, OR5D14, DPM1, UBE2S, H2BC15, FSHB, ZNF470, RFC3, ATL3, H2BC13, IWS1, PWP1, AMDHD2, RNASE8, TXNDC8, FAM151A, TSPYL6, SLC4A2,
PADI1, TBC1D3G, DUT-AS1, ZNF675, LMCD1, ZNF473, APLP2, STAP1, ELOA2, SNRK, SLC41A2, LSMEM1, PRR5L, QSOX2, TGIF1, ALDH18A1, NPR1, MYH4, SH3GL2, FSCB, SLC28A1, GDNF, PCDHB1, SCN3B, ASPRV1,
CATSPERB, SLC25A52, KRTAP4-11, PPP2CA, ACTR3B, RFT1, ZNF57, RBM18, LRCH4, PDLIM3, CYB5B, PFN3, RPRD1A, CEACAM18, FGF7, OR13H1, RABIF, HSFY1, HOXC10, ZNF217, IP6K1, LRRTM2, ACY3, TRA2A, SLCO1B3,
FAM124B, RPUSD2, OR10A5, UGT2B10, SHTN1, LAP3, MLLT10
